Organism: Caenorhabditis elegans
Source: Gene Ontology annotations
Aspect: cellular component
Evidence codes: IBA biological aspect of ancestor; IDA direct assay

Genes annotated directly (1):
- mog-2 (putative U2 small nuclear ribonucleoprotein A'): part of, IDA PMID:21504747; IBA

Genes annotated directly: part of, IBA (16):
- cus-2
- F40F8.11 (NADAR domain-containing protein)
- phf-5 (PHD finger-like domain-containing protein 5A)
- prp-9 (Matrin-type domain-containing protein)
- rbmx-2 (RRM domain-containing protein)
- repo-1 (Splicing factor 3A subunit 2)
- sap-49 (Splicing factor 3B subunit 4)
- sftb-1 (Splicing factor 3B subunit 1 domain-containing protein)
- sftb-2 (PSP proline-rich domain-containing protein)
- snr-1 (Small nuclear ribonucleoprotein Sm D3)
- snr-2 (putative small nuclear ribonucleoprotein-associated protein B)
- snr-3 (Sm domain-containing protein;putative small nuclear ribonucleoprotein Sm D1)
- snr-4 (putative small nuclear ribonucleoprotein Sm D2)
- snr-6 (putative small nuclear ribonucleoprotein E)
- snr-7 (putative small nuclear ribonucleoprotein G)
- teg-4 (Splicing factor 3B subunit 3)

GO term: U2 snRNP
A ribonucleoprotein complex that contains small nuclear RNA U2, a heptameric ring of Sm proteins, as well as several proteins that are unique to the U2 snRNP, most of which remain associated with the U2 snRNA both while the U2 snRNP is free or assembled into a series of spliceosomal complexes.
Identifier: GO:0005686
Synonyms: snRNP U2
Parent terms: is a spliceosomal snRNP complex
